# positive regulation of platelet activation

Organism: Xenopus tropicalis
Source: Gene Ontology annotations
Aspect: biological process
Evidence codes: IEA electronic annotation

Any process that increases the rate or frequency of platelet activation. Platelet activation is a series of progressive, overlapping events triggered by exposure of the platelets to subendothelial tissue.

Genes annotated directly (1):
- svep1 (sushi, von Willebrand factor type A, EGF and pentraxin domain containing 1): acts upstream of or within, IEA

Identifier: GO:0010572
Parent terms: is a regulation of platelet activation; is a positive regulation of cell activation
Regulates: positively regulates platelet activation
